germline cell cycle switching, mitotic to meiotic cell cycle
Mus musculus, Gene Ontology annotations

The process in which a germline cell switches cell cycle mode from mitotic to meiotic division.

Identifier: GO:0051729
Synonyms: germline conversion to meiotic cell cycle; germline entry into meiotic cell cycle; germline initiation of meiotic cell cycle
Parent terms: is a cell cycle switching, mitotic to meiotic cell cycle
Aspect: biological process
Evidence codes: IMP mutant phenotype

Genes annotated directly (3):
- Ovol1 (ovo like zinc finger 1): acts upstream of or within, IMP (occurs in spermatocyte; occurs in testis) PMID:15716349
- Ythdc2 (YTH domain containing 2): involved in, IMP PMID:29033321; IMP PMID:29087293; IMP PMID:29360036
- Meioc (meiosis specific with coiled-coil domain): involved in, IMP PMID:28380054
